Organism: Canis lupus familiaris
Source: Gene Ontology annotations
Aspect: molecular function
Evidence codes: IBA biological aspect of ancestor; IEA electronic annotation

Genes annotated directly (2):
- CES2: enables, IEA; IBA
- CES5A: enables, IEA; IBA

Genes annotated directly: enables, IEA (5):
- ACHE (acetylcholinesterase)
- OVCA2 (OVCA2 serine hydrolase domain containing)
- TNFAIP6 (TNF alpha induced protein 6)
- BCHE (butyrylcholinesterase)
- GTF3C5 (general transcription factor IIIC subunit 5)

GO term: carboxylesterase activity
Catalysis of the reaction: a carboxylic ester + H2O = a carboxylate + an alcohol + H+.
Identifier: GO:0106435
Parent terms: is a carboxylic ester hydrolase activity
